GO term: negative regulation of T cell receptor signaling pathway
Species: Bos taurus
Database: Gene Ontology annotations
Description: Any process that stops, prevents, or reduces the frequency, rate or extent of signaling pathways initiated by the cross-linking of an antigen receptor on a T cell.
Identifier: GO:0050860
Synonyms: down regulation of T cell receptor signaling pathway; down-regulation of T cell receptor signaling pathway; downregulation of T cell receptor signaling pathway; negative regulation of T cell receptor signalling pathway; negative regulation of T lymphocyte receptor signaling pathway; negative regulation of T lymphocyte receptor signalling pathway
Parent terms: is a regulation of T cell receptor signaling pathway; is a negative regulation of antigen receptor-mediated signaling pathway
Regulates: negatively regulates T cell receptor signaling pathway
Aspect: biological process
Evidence codes: IBA biological aspect of ancestor; IEA electronic annotation; ISS sequence or structural similarity

Genes annotated directly (3):
- FYN (FYN proto-oncogene, Src family tyrosine kinase): involved in, ISS; IEA
- PDCD1LG2 (programmed cell death 1 ligand 2): involved in, IBA; IEA
- PVRIG (PVR related immunoglobulin domain containing): involved in, IEA; IBA

Genes annotated directly: involved in, IEA (14):
FGL1, LAPTM5, CBLB, CTLA4, CSK, THY1, LAG3, PDCD1, PTPRJ, PHPT1, BTRC, CD274, SLA2, ITPRIPL1
